Organism: Homo sapiens
Source: DisGeNET, all sources
Class: Disease or Syndrome

Score 0.3 or more (2):
LPL, APOC2

Score 0.1 to 0.3 (1):
- GPIHBP1 (glycosylphosphatidylinositol anchored high density lipoprotein binding protein 1)

Score below 0.1, mostly text-mined (33):
APOA5 APOB APOC3 LMF1 AMT APOE LCAT APOL1 ADA APOA1 ARR3 CCND1 CASR CD19 CETP CSF2 CXADR HDLBP LAMC2 PRKAR1A SPG7 TBX1 TNF TNFSF4 TNFRSF4
DGAT1 NR1I3 TRIM13 SACS ANGPTL3 PNPLA2 CXADRP1 HLP

Disease: Hyperlipoproteinemia Type I
UMLS: C0023817
